autosomal dominant nonsyndromic deafness 51
Rattus norvegicus, Rat Genome Database disease ontology annotations

An autosomal dominant nonsyndromic deafness that is characterized by postlingual onset in the fourth decade of life with high frequency progressive hearing loss and has material basis in a 269-kb duplication of chromosome 9q21.11 involving the TJP2 and FAM189A2 genes.

Identifier: DOID:0110577
Synonyms: autosomal dominant deafness 51; AUTOSOMAL DOMINANT NONSYNDROMIC HEARING LOSS 51; chromosome 9q21.11 duplication syndrome; DFNA51
Parent terms: is a autosomal dominant nonsyndromic deafness; is a chromosomal duplication syndrome
Evidence codes: ISO sequence orthology

Genes annotated directly (1):
- Tjp2 (tight junction protein 2): ISO from ClinVar PMID:25741868
